Organism: Bos taurus
Source: Gene Ontology annotations
Aspect: biological process
Evidence codes: IEA electronic annotation

Genes annotated directly (3):
- SLC30A2 (solute carrier family 30 member 2): involved in, IEA
- SLC30A3 (solute carrier family 30 member 3): involved in, IEA
- SLC30A4 (solute carrier family 30 member 4): involved in, IEA

GO term: zinc ion import into lysosome
The directed import of zinc(2+) from the cytosol, across an organelle membrane, into a lysosome.
Identifier: GO:0140916
Parent terms: is a lysosomal transport; is a vacuolar transmembrane transport; is a zinc ion import into organelle
